Organism: Homo sapiens
Source: ChEA3 tissue library, upper GI
Content: genes co-expressed with the factor in samples of this tissue

Co-expressed genes (300):
AIF1, TYROBP, FYB1, SPNS3, HLA-DMB, CSF1R, DOK2, RNASE6, PTPRC, FCER1G, HLA-DMA, HLA-DPB1, PARVG, MS4A7, HLA-DPA1, CASP1, CD86, HLA-DRB1, CST3, SRGN, HLA-DRB3, FTL, HLA-DRA, C1QA, C3AR1,
CXCR4, HLA-DRB4, HLA-DQB1, C1QB, C1QC, CD74, SESN1, CREM, HCST, CYBB, WAS, ADAP2, MNDA, TNFRSF1B, HHEX, FOLR2, THEMIS2, CD14, RP11-43D4.2, FCGRT, MAFB, TPT1, EVI2A, LGMN, TFEC,
GPR183, LILRB3, NCF1C, IL18RAP, FCGR1A, BMS1P16, SAMSN1, HERPUD1, LAPTM5, CCL3L3, RGS1, SIGLEC7, CCL3, RPL27AP8, MS4A4A, GMFG, PREX1, LAIR1, RGS18, RP11-122G18.9, SETP11, C19orf84, CD4, RP11-129H15.4, NPM1P51,
CLEC10A, NLRC4, OR7E106P, CCL3L1, SUB1P1, RP11-2G17.1, RP5-836E8.1, ARHGAP9, BIN2, CEACAM4, NFATC2, AOAH, HPGDS, LY96, TRH, LY86, CCR1, WIPF1, CD300A, CYTH4, ZNF257, CCR2, MAF, CD53, CD300LB,
HSPD1P10, MS4A6A, JAML, DSTNP2, FPR1, VMO1, RP3-522P13.2, ICOSLG, PLD4, ITGB2, CD300LF, CSF2RA, CDC42SE2, ARHGDIB, EVI2B, SAT1, LTC4S, SIGLEC12, SLC40A1, RGS2, CD200R1, NHEJ1, RP11-395C3.1, OTULINL, NCF2,
HRH2, LYVE1, GATM, CXCL16, STAB1, MPEG1, DPEP2, TRPC5, WDFY4, DNAJA4, IL10RA, RP11-613M10.9, PLEK, ATF5, STPG4, CARD16, RP3-337H4.6, RNASE1, CYTIP, SMIM11B, ARHGEF6, MYO1F, FGR, ADGRG5, KLF2,
AC008759.1, RARS1P1, MYH4, CREB3L2, BAG3, UBA7, RPL12P41, KIF25, CCL4, RPL36AP10, CALHM6, P2RY8, DENND3, VSIG4, IGFLR1, HCLS1, SMAP2, CNTNAP3P1, RP11-298I3.5, RP11-123C21.2, RPL21P67, HBEGF, SPRED1, CRTAM, CD33,
EEF1DP7, P2RY6, RBBP6, RNASET2, POU2F2, RP11-297L17.6, RUBCNL, KCNH5, CEBPB, STX11, DUSP1, RP11-232L2.1, CTD-2207O23.10, BID, TLR8, RPS12P23, RP11-824M15.3, PKD1L2, RP11-157L10.1, F13A1, RP1-89D4.1, RP11-548K12.2, UVRAG, GNS, SDAD1,
RP11-101O6.2, CSPG5, SELENOP, GK, HNRNPA1P42, DPH1, GLIPR1, RNASE10, ZNF846, RCSD1, FES, GSAP, SLC2A14, FCMR, PKIB, CREG1, RP11-490G8.1, RGS16, SLC2A3, PSMB10, NINJ1, IFI30, PNMA5, PILRA, IL27RA,
CD36, KCNK13, EBI3, TNF, CD163L1, TP53INP1, RP11-359H3.1, TIPE2, DCANP1, AF228730.13, MS4A6E, PIK3AP1, FTLP3, ARHGAP25, BMF, RPL12P31, IFITM2, LILRB1, CTC-563A5.4, MTCO1P28, TBXAS1, BRAF, IL4I1, SERPINB9, RP11-147K6.1,
ADAM5, LILRB2, RP3-341D10.1, XRN1, ARHGAP31, CTD-2396E7.7, SIGLEC9, SRMS, CCR5, P2RY14, RPS7P12, RETN, LPAR6, FTLP5, NAIP, TCP1P1, SCB-64M4.1, C9orf72, IER5, LCP2, RP11-456P18.2, RPL13P2, AANAT, AC009091.1, NCF4,
PIK3CG, STAT2, CTD-2522E6.4, TPT1P10, RP11-477E3.2, RUNX3, RASSF2, HACD4, RPL30P7, MRPS36P1, PTGER1, GPBAR1, IKBIP, ADAM1B, RP11-266L9.4, NFKBIA, GPR34, CYB5R4, FAM78A, SOWAHD, CPVL, RP11-112N19.2, INPP5D, ZBTB43, SSX2IP

Transcription factor: IRF8 (interferon regulatory factor 8)
